# Ectromelia virus ERPV DNA helicase

Organism: Homo sapiens
Source: Enrichr library Virus-Host PPI P-HIPSTer 2020
Set type: human proteins that interact, or are predicted to interact, with a virus or viral protein
Resource: http://phipster.org/

Genes (48):
- CHD4 (chromodomain helicase DNA binding protein 4)
- EIF4A3 (eukaryotic translation initiation factor 4A3)
- YWHAH (tyrosine 3-monooxygenase/tryptophan 5-monooxygenase activation protein eta)
- DDX3X (DEAD-box helicase 3 X-linked)
- YWHAQ (tyrosine 3-monooxygenase/tryptophan 5-monooxygenase activation protein theta)
- SMARCAD1 (SNF2 related chromatin remodeling ATPase with DExD box 1)
- STAT3 (signal transducer and activator of transcription 3)
- STAT1 (signal transducer and activator of transcription 1)
- PDCD4 (programmed cell death 4)
- ERCC6L2 (ERCC excision repair 6 like 2)
- CHD2 (chromodomain helicase DNA binding protein 2)
- SMARCAL1 (SNF2 related chromatin remodeling annealing helicase 1)
- DDX18 (DEAD-box helicase 18)
- CHD1 (chromodomain helicase DNA binding protein 1)
- INO80 (INO80 complex ATPase subunit)
- DDX5 (DEAD-box helicase 5)
- VCP (valosin containing protein)
- RAD54B (RAD54 homolog B)
- YWHAE (tyrosine 3-monooxygenase/tryptophan 5-monooxygenase activation protein epsilon)
- YWHAB (tyrosine 3-monooxygenase/tryptophan 5-monooxygenase activation protein beta)
- YWHAG (tyrosine 3-monooxygenase/tryptophan 5-monooxygenase activation protein gamma)
- DDX1 (DEAD-box helicase 1)
- ELAVL1 (ELAV like RNA binding protein 1)
- PAICS (phosphoribosylaminoimidazole carboxylase and phosphoribosylaminoimidazolesuccinocarboxamide synthase)
- GRB2 (growth factor receptor bound protein 2)
- SMARCA4 (SWI/SNF related BAF chromatin remodeling complex subunit ATPase 4)
- DDX52 (DExD-box helicase 52)
- TTF2 (transcription termination factor 2)
- DDX28 (DEAD-box helicase 28)
- MAGOH (mago homolog, exon junction complex subunit)
- EP400 (E1A binding protein p400)
- DDX55 (DEAD-box helicase 55)
- NDUFA9 (NADH:ubiquinone oxidoreductase subunit A9)
- CHD1L (chromodomain helicase DNA binding protein 1 like)
- DDX27 (DEAD-box helicase 27)
- PKM (pyruvate kinase M1/2)
- BRCA1 (BRCA1 DNA repair associated)
- DDX10 (DEAD-box helicase 10)
- TK1 (thymidine kinase 1)
- CHD5 (chromodomain helicase DNA binding protein 5)
- SMARCA5 (SNF2 related chromatin remodeling ATPase 5)
- ATM (ATM serine/threonine kinase)
- EIF4G3 (eukaryotic translation initiation factor 4 gamma 3)
- SRC (SRC proto-oncogene, non-receptor tyrosine kinase)
- DDX23 (DEAD-box helicase 23)
- ZRANB3 (zinc finger RANBP2-type containing 3)
- SIRT1 (sirtuin 1)
- YWHAZ (tyrosine 3-monooxygenase/tryptophan 5-monooxygenase activation protein zeta)
